dock2
Homo sapiens, Harmonizome dataset GeneRIF Biological Term Annotations

dedicator of cytokinesis 2. The protein encoded by this gene belongs to the CDM protein family. It is specifically expressed in hematopoietic cells, predominantly in the peripheral blood leukocytes, and is involved in remodeling of the actin cytoskeleton required for lymphocyte migration, through the activation of RAC. Mice lacking this gene show a severe impairment in the migration and homing of lymphocytes. These mutant mice also exhibited long-term survival of allografts, suggesting that this gene may be a target for controlling transplant rejection. [provided by RefSeq, Oct 2011] (NCBI Entrez Gene Database, 1794)

Set type: biological term
Association: gene-biological term associations from literature-supported statements describing functions of genes
Measurement: association by literature curation

Genes (14):
- CDC42 (cell division cycle 42)
- CRKL (CRK like proto-oncogene, adaptor protein)
- CXCL12 (C-X-C motif chemokine ligand 12)
- CXCL13 (C-X-C motif chemokine ligand 13)
- DOCK1 (dedicator of cytokinesis 1)
- DOCK2 (dedicator of cytokinesis 2)
- DOCK9 (dedicator of cytokinesis 9)
- ELMO1 (engulfment and cell motility 1)
- FYB1 (FYN binding protein 1)
- ITGA4 (integrin subunit alpha 4)
- ITGB1 (integrin subunit beta 1)
- RAC1 (Rac family small GTPase 1)
- RAC2 (Rac family small GTPase 2)
- VAV1 (vav guanine nucleotide exchange factor 1)
